Organism: Homo sapiens
Source: Harmonizome dataset GO Biological Process Annotations 2023
Set type: biological process
Association: gene-biological process associations from curated gene annotations
Measurement: association by literature curation

Genes (36):
ANKFN1, CDK5RAP2, CENPA, CLASP1, DCTN1, DYNLT1, ENKD1, FBXW11, GJA1, GPSM1, GPSM2, HDAC3, HTT, INSC, ITGB1, KAT5, KIF25, LLGL1, LLGL2, MAD2L1, MAP4, MAPRE1, MISP, MOS, NDC80,
NDE1, NDEL1, NSFL1C, NUMA1, PAFAH1B1, PKHD1, PLK1, SAPCD2, SPDL1, UBXN2B, ZW10

Gene set: establishment of spindle orientation
Any process that set the alignment of spindle relative to other cellular structures. (Gene Ontology, GO_0051294)
Link: http://amigo.geneontology.org/amigo/term/GO_0051294
